Organism: Homo sapiens
Source: miEAA, NPInter precursor

microRNAs (1):
hsa-mir-320a

microRNA set: NONHSAG052627
